Macaca thibetana: curated Gene Ontology annotations
Source: UniProt-GOA
Evidence codes: ISS sequence or structural similarity

extracellular region (cellular component, GO:0005576)
- IFNG (Interferon gamma): located in, ISS
- IL6 (Interleukin-6): located in, ISS

T-helper 17 cell lineage commitment (biological process, GO:0072540)
- IL6: involved in, ISS

glucose homeostasis (biological process, GO:0042593)
- IL6: involved in, ISS

hepatocyte proliferation (biological process, GO:0072574)
- IL6: involved in, ISS

interleukin-15-mediated signaling pathway (biological process, GO:0035723)
- IL15 (Interleukin-15): involved in, ISS

interleukin-6-mediated signaling pathway (biological process, GO:0070102)
- IL6: involved in, ISS

liver regeneration (biological process, GO:0097421)
- IL6: involved in, ISS

neutrophil activation (biological process, GO:0042119)
- IL15: involved in, ISS

positive regulation of inflammatory response (biological process, GO:0050729)
- IL13 (Interleukin-13): involved in, ISS

positive regulation of peptidyl-tyrosine phosphorylation (biological process, GO:0050731)
- IL15: involved in, ISS

positive regulation of phagocytosis (biological process, GO:0050766)
- IL15: involved in, ISS

positive regulation of receptor signaling pathway via STAT (biological process, GO:1904894)
- IL6: involved in, ISS

regulation of glucagon secretion (biological process, GO:0070092)
- IL6: involved in, ISS

regulation of insulin secretion (biological process, GO:0050796)
- IL6: involved in, ISS

response to activity (biological process, GO:0014823)
- IL6: involved in, ISS

vascular endothelial growth factor production (biological process, GO:0010573)
- IL6: involved in, ISS
